Disease: congenital disorder of glycosylation Iaa
Species: Homo sapiens
Database: Rat Genome Database disease ontology annotations
Description: A congenital disorder of glycosylation I that is characterized by fibroblasts with reduced dolichol profiles and enhanced accumulation of free cholesterol and has material basis in homozygous mutation in the NUS1 gene on chromosome 6q22.
Identifier: DOID:0080553
Synonyms: CDG1AA; congenital disorder of glycosylation 1aa; congenital disorder of glycosylation type 1AA; congenital disorder of glycosylation type Iaa
Parent terms: is a congenital disorder of glycosylation type I; is a autosomal recessive disease
Evidence codes: IAGP association of genotype and phenotype

Genes annotated directly (1):
- NUS1 (NUS1 dehydrodolichyl diphosphate synthase subunit): IAGP from ClinVar; IAGP from OMIM; IAGP from ClinVar PMID:16199547; 4 more
